des2 neuron
Drosophila melanogaster, FlyBase phenotype annotations (phenotypic class, or the anatomical structure affected)

A neuron innervating the dorsal Kolbchen of the embryonic/larval prothorax (Dambly-Chaudiere and Ghysen, 1986). There are two such neurons innervating each dorsal Kolbchen.

Identifier: FBbt:00002006
Parent terms: is a larval intersegmental nerve sensory neuron; is a eo neuron; is a larval external sense organ sensory neuron

Genes whose perturbation gives this phenotype (1):
- Poxn (Pox neuro): Poxn<70> PMID:11277402
